Organism: Homo sapiens
Source: ENCORI (starBase), predicted sites supported by Argonaute CLIP-seq

Targets (1063):
ABI1, ABL2, ABRA, AC092143.1, AC118553.2, AC244197.3, ACBD3, ACLY, ACVR2B, ADAM10, ADAM11, ADAM9, ADO, AEBP2, AFF4, AFTPH, AHR, AK3, AKT3, AKTIP, AL135905.2, AL445524.2, ALDH18A1, ALDH9A1, AMFR,
AMN1, AMOT, AMOTL2, ANAPC5, ANKIB1, ANKRD13A, ANKRD13C, ANKRD40, ANKRD46, ANP32E, ANXA4, AP1AR, AP1G1, AP1S2, AP3S1, AP5M1, APC, APOL6, APOLD1, AQP3, ARGLU1, ARHGAP12, ARHGDIB, ARID2, ARIH1,
ARL2BP, ARLN, ARPP19, ARPP21, ARRDC3, ASAP1, ASH1L, ASPH, ATAD1, ATF7IP, ATG5, ATP11A, ATP11B, ATP13A3, ATP2A2, ATP2B1, ATP2B4, ATP6AP2, ATP6V1C1, ATP9A, ATPAF1, ATXN7L3B, AVL9, AXIN2, B4GALT1,
B4GALT5, B4GALT6, BAALC, BACE2, BAMBI, BARD1, BCAT1, BCL2L11, BCL2L13, BCLAF1, BEGAIN, BHLHE41, BLOC1S5-TXNDC5, BNIP2, BOD1, BRPF3, BRWD1, BSDC1, BZW1, C15orf40, C17orf75, C2CD2, C6orf120, CALM1, CAMTA2,
CAND1, CAPN2, CAPRIN2, CARD10, CAVIN1, CBFB, CBX2, CBX3, CCDC47, CCDC71L, CCDC88A, CCND1, CCND2, CCNT2, CD164, CD2AP, CD44, CD46, CD53, CD69, CD93, CDC6, CDCA4, CDCA8, CDH13,
CDH2, CDK1, CDK6, CDKN1A, CDV3, CDYL2, CELF1, CELF2, CENPF, CEP350, CERS6, CERT1, CHD9, CHKA, CHL1, CHRAC1, CHSY3, CHTF8, CIAO1, CIPC, CLCN3, CLCN5, CLDN11, CLIC4, CLIP4,
CLK4, CLPX, CMC2, CMTM6, CMTM7, CNEP1R1, CNKSR2, CNOT1, CNOT9, CNST, COL12A1, COL5A2, COL6A1, COPB1, COQ9, CPD, CPEB3, CPED1, CPSF6, CREBZF, CRIM1, CRK, CSNK1G1, CSNK1G3, CSRNP3,
CTBP1, CTCF, CUX1, CXCL10, CYCS, DAAM1, DCAF12, DCAF4L2, DCAF8, DCP2, DCTN4, DDX1, DDX3X, DDX3Y, DENND4C, DEPDC1B, DEPP1, DERPC, DIDO1, DIP2A, DIXDC1, DKC1, DLD, DLG1, DNAJA2,
DNAJB1, DNAJB9, DNAJC10, DNAJC21, DNAJC6, DNM1L, DOCK9, DPP4, DPP6, DSG2, DSTYK, DTD2, DUSP3, DYNLT1, DYRK1A, DZIP1, E2F5, EARS2, ECI1, EDEM1, EDEM3, EEA1, EEF1A1, EEF2K, EEIG1,
EFHD2, EFNB1, EFR3A, EGLN1, EHD4, EIF1AD, EIF3A, EIF3J, EIF4A2, EIF4G2, EIF5, ELL, ELL2, ELOVL1, ELOVL6, EMC4, EML4, EMP1, ENAH, ENPP4, ENPP5, ENSA, ENTPD6, EPB41L2, EPB41L4B,
EPHA4, EPHA7, EPM2AIP1, EPN2, EPS15, ERCC6, ERLEC1, ERLIN1, ERLIN2, ERO1A, ERP29, ERRFI1, ESRRG, ETF1, ETS1, EXOC5, F11R, F3, FAM107B, FAM168A, FAM168B, FAM20B, FAM47E-STBD1, FAM53C, FAM8A1,
FAM91A1, FAXC, FBXL20, FBXO25, FBXO28, FBXO30, FBXO34, FDX1, FGD4, FGF12, FGF13, FGF2, FHIP2A, FIGN, FLNB, FLRT2, FNBP1L, FNBP4, FNDC3A, FNIP1, FNIP2, FOXA2, FOXC1, FOXG1, FOXJ3,
FOXN2, FOXQ1, FOXRED2, FRAS1, FRMD6, FUBP3, FYTTD1, FZD3, FZD5, FZD8, G3BP1, G3BP2, GAB3, GABARAPL1, GABARAPL2, GABRB2, GAN, GAS1, GATA3, GATA4, GATAD2A, GATD1, GCC2, GCNT2, GDAP1,
GDE1, GET1, GGA1, GJC1, GK5, GLS, GLT1D1, GLYR1, GMFB, GMPS, GNG12, GNPDA1, GOLPH3L, GOLT1B, GPALPP1, GPAT3, GPNMB, GPR180, GRHL1, GRINA, GRIPAP1, GRK3, GRPEL2, GRSF1, GSK3A,
GSTA4, GTF2A1, GTPBP4, GUCY1B1, H2AC7, H2AZ1, H3-3B, H3C2, HACD2, HAPSTR1, HAUS5, HCFC2, HDAC4, HERPUD2, HIC2, HIF3A, HIGD1A, HIP1, HIPK1, HIPK3, HIVEP2, HMBOX1, HMOX1, HNRNPA2B1, HNRNPC,
HNRNPD, HNRNPH3, HNRNPK, HNRNPR, HNRNPU, HOOK1, HOXA10, HOXD1, HOXD10, HP1BP3, HSDL1, HSPA13, HSPA4L, HSPB8, ICE1, IDI1, IDS, IFNAR1, IFNGR1, IFT54, IGF2BP1, IGFBP5, IKBIP, IKZF2, IL1RAP,
IL6ST, INIP, INO80, INO80D, INSIG1, IPO7, IQGAP1, IRF2BPL, IRS2, ITGA4, ITGA6, ITGB1, ITGB8, ITPKB, ITPR2, ITPRIPL2, JAG1, JTB, KBTBD2, KCNK1, KCNN3, KCTD12, KCTD20, KDELR2, KDELR3,
KDM2A, KDM3B, KDM7A, KIAA0232, KIAA1671, KIDINS220, KIF1A, KIF5B, KIFBP, KLF12, KLF7, KLHDC10, KLHL15, KLHL21, KLHL28, KLHL42, KLHL8, KPNA2, KPNA5, KPNA6, LAMA4, LAMP2, LARP4, LBR, LDLR,
LEMD2, LEMD3, LEPROTL1, LGALS8, LGMN, LGR4, LIMA1, LIMCH1, LIMS1, LIN28B, LIN54, LIN7C, LIPA, LIPG, LMBRD2, LMNB2, LNPK, LPGAT1, LPP, LRCH2, LRIG2, LRP6, LRPPRC, LRRC8A, LRRC8C,
LTN1, LYSMD2, LYSMD3, LZTFL1, MACIR, MACROH2A1, MAK16, MAL2, MAN1A1, MAOB, MAP1B, MAP2, MAP3K1, MAP3K11, MAP3K20, MAP3K21, MAP3K3, MAP4K3, MAP4K4, MAP4K5, MAPK10, MAPK6, MAPK8IP3, MAPRE1, MAPRE2,
MARCHF6, MARCHF7, MARCKS, MARCKSL1, MARS2, MAST4, MAZ, MCFD2, MCL1, MED1, MED13, MED24, METTL21A, MFAP3, MGME1, MIB1, MICU1, MID1IP1, MIEF1, MIER3, MINDY2, MLLT10, MMD, MOB1B, MPV17,
MPZL1, MPZL2, MRAS, MRPL35, MRPL42, MRPS35, MSANTD4, MSL1, MSRB3, MTCL2, MTDH, MTERF1, MTF2, MTMR9, MTPN, MTURN, MTUS1, MTX2, MYB, MYEF2, MYL12B, MYO1B, MYO1C, N4BP1, NAA30,
NAP1L1, NAV2, NBN, NCBP2, NDFIP1, NDUFA5, NEMP1, NF1, NFAT5, NFATC2IP, NFKBIA, NFYA, NHLRC3, NIN, NKAPD1, NKRF, NLK, NOM1, NONO, NOTCH2, NOVA1, NPC2, NPM1, NPY1R, NR4A3,
NRARP, NRG3, NRIP1, NSD2, NTN4, NUAK1, NUCKS1, NUDT19, NUDT21, NUDT3, NUFIP2, NUP210, NUS1, OMG, OPA3, ORC6, OSBPL1A, OSBPL3, OSBPL8, OTUD1, OTUD4, P4HA1, PABPC4, PAFAH1B2, PALLD,
PAM, PANK2, PANK3, PAPOLA, PAQR3, PAQR5, PAXBP1, PBRM1, PBX3, PCBD2, PCOLCE, PDCD4, PDCD6IP, PDCD7, PDE10A, PDE4DIP, PDE5A, PDP1, PDXK, PEDS1-UBE2V1, PEG10, PEX26, PFN2, PGAP6, PHACTR4,
PHC3, PHF20L1, PHIP, PHLDA2, PHLPP2, PIGM, PIK3C2A, PIP5K1C, PLEKHA1, PLS3, PMAIP1, PNISR, PODXL, POGZ, POLR2D, POLR2M, POLR3D, POMP, PPAT, PPFIA2, PPFIBP1, PPIA, PPIL4, PPP1R12B, PPP1R13B,
PPP1R26, PPP2CA, PPP2R1B, PPP3CA, PPP4R3B, PPP6C, PRDX1, PREPL, PRKAA1, PRKAB2, PRKAR1A, PROSER2, PRP4K, PRPS2, PRR14L, PRRC2C, PRRT3, PRSS23, PSIP1, PSMA4, PSMD10, PSME3, PTAR1, PTBP2, PTCH1,
PTEN, PTGS1, PTGS2, PTP4A1, PTPN4, PTPRG, PURA, PURB, PUS7, PWP1, PXDN, QKI, RAB14, RAB21, RAB22A, RAB23, RAB25, RAB27B, RAB2B, RAB31, RAB3C, RAB5C, RAB8B, RAD21, RALA,
RANBP6, RAP2A, RASGRP3, RBAK, RBM12B, RBM22, RBM26, RBM39, RBM8A, RBMS1, RBPJ, RCAN2, RCAN3, RCN2, RCOR1, RDH11, RDH14, RECQL, REST, RFFL, RFX7, RGL1, RGS7BP, RHOBTB3, RICTOR,
RMDN3, RMP64, RNF114, RNF145, RNF146, RNF152, RNF169, RNF185, RNF19A, RNF213, RNF220, RNF38, RNF44, ROBO1, RPE, RPL15, RPL22, RPL27A, RPS10-NUDT3, RPS27A, RPS6KA3, RREB1, RRM2, RRM2B, RRP1B,
RSBN1, RTN3, RUSF1, RYBP, SAMD8, SATB2, SC5D, SCARB2, SCD, SCRN1, SDC2, SDCBP, SDE2, SEC11A, SEC14L1, SEC24A, SEC62, SECISBP2, SECISBP2L, SEH1L, SEL1L, SELENOI, SEMA3A, SENP1, SENP3,
SENP3-EIF4A1, SEPHS1, SERP1, SERTAD4, SETD7, SF3A3, SF3B1, SFT2D3, SH3BP5, SH3GLB1, SHCBP1, SHISA5, SHROOM3, SIAH2, SIKE1, SINHCAF, SKI, SKIL, SKP1, SLAIN2, SLBP, SLC16A4, SLC25A23, SLC25A44, SLC30A1,
SLC30A4, SLC30A6, SLC30A7, SLC30A9, SLC31A1, SLC31A2, SLC35B4, SLC35F2, SLC38A9, SLC39A10, SLC41A1, SLC44A1, SLC45A3, SLC46A1, SLC5A3, SLC71A1, SLC7A1, SLC7A11, SLC7A2, SLC7A5, SLCO2B1, SLFN11, SMAD2, SMARCD2, SMC1A,
SMG1, SMIM13, SMIM15, SNAPC3, SNRK, SNX27, SNX3, SNX30, SNX9, SOCS5, SOCS6, SOX4, SOX5, SP3, SPARC, SPCS3, SPIN1, SPRED1, SPRING1, SPTLC2, SREK1IP1, SRGAP2, SRPK2, SRPRA, SRPRB,
SRRM1, SRSF5, SRSF7, SRSF9, SS18L1, SSH2, SSR1, SSRP1, ST8SIA3, STAG2, STAM2, STARD4, STAT2, STAT3, STAU2, STBD1, STC1, STIM1, STK39, STMP1, STOM, STX3, STXBP1, STYX, SV2A,
SWAP70, SYBU, SYT1, SYVN1, TAF8, TANC1, TASOR, TAX1BP1, TBC1D14, TBCC, TBL1X, TCEA1, TCF12, TCF4, TCTN3, TES, TET3, TGFBR1, TGOLN2, THBS2, THOC2, THRB, THSD4, TIFA, TIGAR,
TLCD4, TLCD5, TLE3, TM9SF3, TMBIM1, TMBIM6, TMED4, TMED5, TMED9, TMEM106B, TMEM126B, TMEM132B, TMEM181, TMEM33, TMEM38B, TMEM39A, TMEM43, TMEM47, TMEM64, TMEM65, TMEM68, TMEM9, TMEM9B, TMPO, TMPPE,
TMT1A, TMTC2, TMX1, TMX3, TNFRSF18, TNKS2, TNPO1, TNRC6B, TOB1, TOP1, TP53INP1, TP53INP2, TPP1, TRA2B, TRABD, TRAM1, TRAPPC4, TRDN, TRIM33, TRPC1, TRPS1, TRUB1, TSLIG2, TSPAN12, TSPAN13,
TSPAN14, TSPAN15, TSPAN3, TSPYL1, TSR1, TTC14, TTC3, TUBA1C, TUBB3, TULP4, TVP23B, TVP23C, TXNDC5, TXNIP, TXNL4A, UAP1, UBE2D1, UBE2E1, UBE2E3, UBE2J1, UBE2N, UBE2Q2, UBE2V1, UBE2V2, UBE2W,
UBN1, UBN2, UBXN7, UFM1, UGCG, UGT8, UHMK1, UNC119B, UPF1, UQCC6, USF3, USP31, USP37, USP47, USP9X, UTRN, VAPA, VEZF1, VEZT, VHL, VMA21, VPS13D, WASF3, WBP4, WDFY3,
WDR26, WDR82, WSB1, WSB2, WWC2, XBP1, XRCC2, XRCC5, XYLT1, YAP1, YES1, YIPF6, YTHDF1, YWHAZ, YY1, ZBTB10, ZBTB18, ZBTB26, ZBTB33, ZBTB41, ZBTB5, ZBTB7A, ZC3H12C, ZC3HAV1L, ZCCHC14,
ZDHHC21, ZEB1, ZEB2, ZFAND5, ZFR, ZFYVE16, ZIC5, ZMPSTE24, ZNF148, ZNF181, ZNF217, ZNF24, ZNF264, ZNF266, ZNF281, ZNF367, ZNF398, ZNF428, ZNF43, ZNF440, ZNF451, ZNF460, ZNF507, ZNF516, ZNF518B,
ZNF529, ZNF532, ZNF664, ZNF697, ZNF703, ZNF711, ZNF721, ZNF770, ZNF800, ZNHIT1, ZNRF3, ZRANB2, ZSWIM6

microRNA: hsa-miR-499a-5p
